Disease: Moderate pancreatic duct dysplasia
Species: Homo sapiens
Database: DisGeNET, all sources
UMLS: C0586364
Class: Disease or Syndrome

Score below 0.1, mostly text-mined (7):
- SMAD4 (SMAD family member 4)
- CCND1 (cyclin D1)
- CDKN1A (cyclin dependent kinase inhibitor 1A)
- DNAH8 (dynein axonemal heavy chain 8)
- TP53 (tumor protein p53)
- SLC12A9 (solute carrier family 12 member 9)
- PTF1A (pancreas associated transcription factor 1a)
